Organism: Mus musculus
Source: miEAA, miRWalk GO mature

microRNAs (10):
- mmu-miR-9-5p
- mmu-miR-301b-3p
- mmu-miR-758-3p
- mmu-miR-362-5p
- mmu-miR-181a-5p
- mmu-miR-124-3p
- mmu-miR-190a-5p
- mmu-miR-122-5p
- mmu-miR-425-5p
- mmu-miR-19b-3p

microRNA set: GO0040015 negative regulation of multicellular organism growth
